# mycophenolic acid acyl-glucuronide esterase activity

Organism: Xenopus laevis
Source: Gene Ontology annotations
Aspect: molecular function
Evidence codes: IEA electronic annotation

Catalysis of the reaction: mycophenolic acid O-acyl-glucuronide(1-) + H2O = mycophenolate + H+ + D-glucopyranuronate.

Genes annotated directly (1):
- abhd10.L (abhydrolase domain containing 10 L homeolog): enables, IEA

Identifier: GO:0102390
Parent terms: is a carboxylic ester hydrolase activity
